# neurofibromatosis-Noonan syndrome

Organism: Xenopus tropicalis
Source: Alliance of Genome Resources disease annotations
Evidence codes: IEA electronic annotation

A RASopathy characterized by neurofibromatosis and manifestations of Noonan syndrome including short stature, ptosis, midface hypoplasia, webbed neck, learning disabilities, and muscle weakness that has material basis in heterozygous mutation in NF1 on chromosome 17q11.2.

Associated genes (1):
- nf1 (neurofibromin 1): implicated via orthology, IEA based on NF1 (Hsa)

Identifier: DOID:0111683
Synonyms: neurofibromatosis type 1-Noonan syndrome; neurofibromatosis with Noonan phenotype; NFNS
Parent terms: is a autosomal dominant disease; is a RASopathy; is a Noonan syndrome; is a neurofibromatosis
